Organism: Saccharomyces cerevisiae S288C
Source: Gene Ontology annotations
Aspect: biological process
Evidence codes: IBA biological aspect of ancestor; IDA direct assay; IEA electronic annotation; IGI genetic interaction; IMP mutant phenotype; IPI physical interaction

Genes annotated directly (17):
- DBP5 (ATP-dependent RNA helicase DBP5): involved in, IGI with SUP45 PMID:17272721; IGI with PAB1 PMID:17272721; IGI with SUP35 PMID:17272721; IPI with SUP45 PMID:17272721
- ETT1 (Ett1p): involved in, IGI with TPA1 PMID:20630870; IMP PMID:20630870
- MRF1 (Mrf1p): involved in, IMP PMID:1475194; IEA
- MTQ1 (S-adenosylmethionine-dependent methyltransferase): involved in, IBA
- NEW1 (New1p): involved in, IEA
- NPL3 (mRNA-binding protein NPL3): involved in, IGI with NAM7 PMID:19733178; IMP PMID:19733178
- PTH4 (Pth4p): involved in, IEA
- PUB1 (Pub1p): involved in, IMP PMID:28467675; IPI with SUP35 PMID:28467675
- RLI1 (Fe-S cluster-binding ribosome biosynthesis protein): involved in, IGI with SUP45 PMID:20062004; IPI with SUP45 PMID:20062004; IPI with SUP35 PMID:20062004; IBA
- RPL10 (60S ribosomal protein uL16 RPL10): involved in, IMP PMID:18824477
- RSO55 (Rso55p): involved in, IEA
- SSB1 (Hsp70 family ATPase SSB1): involved in, IMP PMID:17483428
- SUP35: involved in, IDA PMID:20947765; IMP PMID:20947765; IDA PMID:34413231; IEA; 1 more
- SUP45: involved in, IMP PMID:10676813; IGI with GLE1 PMID:18724935; IMP PMID:18724935; IDA PMID:20947765; 4 more
- TIF35 (translation initiation factor eIF3 core subunit g): involved in, IMP PMID:25925566
- TPA1 (oxidative DNA demethylase): involved in, IMP PMID:16809762; IMP PMID:20630870; IMP PMID:24550462
- YEF3 (translation elongation factor EF-3): involved in, IDA PMID:20534490

Complexes and other annotated entities (1):
- ERF1-ERF3 translation release factor complex: involved in, IMP PMID:20947765

Further genes annotated to more specific terms (3):
- ANB1 (translation elongation factor eIF-5A)
- HYP2 (translation elongation factor eIF-5A)
- RRF1 (Rrf1p)

GO term: translational termination
The process resulting in the release of a polypeptide chain from the ribosome, usually in response to a termination codon (UAA, UAG, or UGA in the universal genetic code).
Identifier: GO:0006415
Synonyms: translation termination; translational complex disassembly
Parent terms: is a protein-containing complex disassembly; part of translation
Child terms with annotated genes: cytoplasmic translational termination (4); mitochondrial translational termination (3)
